GO term: hedgehog family protein binding
Species: Caenorhabditis elegans
Database: Gene Ontology annotations
Description: Binding to a member of the hedgehog protein family, signaling proteins involved in development.
Identifier: GO:0097108
Parent terms: is a protein binding
Aspect: molecular function
Evidence codes: IBA biological aspect of ancestor

Genes annotated directly (2):
- ptc-3 (Protein patched homolog 3): enables, IBA
- ptc-1 (Protein patched homolog 1;SSD domain-containing protein): enables, IBA
